Organism: Rattus norvegicus
Source: Rat Genome Database disease ontology annotations
Evidence codes: ISO sequence orthology

Genes annotated directly (1):
- Lrrk1 (leucine-rich repeat kinase 1): ISO from OMIM; ISO from ClinVar PMID:25741868

Disease: osteosclerotic metaphyseal dysplasia
A metaphyseal dysplasia that is characterized by distinctive radiographic changes, including osteosclerosis localized predominantly to the metaphyses of the long bones and that has material basis in homozygous mutation in the LRRK1 gene on chromosome 15q26.
Identifier: DOID:0081111
Synonyms: LRRK1-RELATED CONDITION; OSMD
Parent terms: is a autosomal recessive disease; is a metaphyseal dysplasia; is a osteosclerosis; is a Muscle Hypotonia; is a Developmental Disabilities
